Relations of Homo sapiens CYFIP2 in curated interaction databases, through Pathway Commons

CYFIP2 interacts with ABI1 (IntAct/BioGRID/HPRD) [PMID 15048123, 16055720, 26344197, 31980649, 35831314]; ABI2 (IntAct/BioGRID) [PMID 28514442, 33961781]; ABI3 (IntAct/HPRD) [PMID 17101133]; ACE2 (BioGRID) [PMID 34709727]; ACTC1 (BioGRID) [PMID 30890647]; ACTG1 (BioGRID) [PMID 35271311]; ACTN1 (BioGRID) [PMID 35831314]; AGO2 (BioGRID) [PMID 32560809]; AGR2 (BioGRID) [PMID 30575818]; AMZ1 (IntAct/BioGRID) [PMID 28514442, 33961781]; ANG (IntAct) [PMID 28777577]; APBB1 (BioGRID/HPRD) [PMID 16055720]; AQP3 (BioGRID) [PMID 33961781]; ARHGAP12 (BioGRID) [PMID 33961781]; ATG16L1 (BioGRID) [PMID 30196744]; BAIAP2 (BioGRID/HPRD) [PMID 14676191, 26186194, 33961781, 35271311]; BAP1 (BioGRID) [PMID 35446349]; BET1 (IntAct/BioGRID) [PMID 29568061]; BIRC3 (BioGRID) [PMID 21988832, 30948266]; BRK1 (BioGRID/HPRD) [PMID 8605018, 12181570, 33961781]; BUB1B (IntAct/BioGRID) [PMID 32707033]; C10orf88 (BioGRID) [PMID 33961781]; C19orf38 (BioGRID) [PMID 33961781]; CAMK2D (IntAct) [PMID 29426014]; CAPZB (BioGRID) [PMID 35271311].
CYFIP2 interacts with CBLC (IntAct/BioGRID) [PMID 28514442, 33961781]; CCDC22 (IntAct/BioGRID) [PMID 28514442, 33961781]; CD6 (BioGRID) [PMID 33961781]; CDC42 (HPRD) [PMID 14676191]; CFTR (IntAct) [PMID 36012204]; CGB2 (IntAct/BioGRID) [PMID 28514442, 33961781]; CLTC (BioGRID) [PMID 35831314]; COMTD1 (BioGRID) [PMID 33961781]; COPS5 (BioGRID) [PMID 31950832]; COX7B (BioGRID) [PMID 31536960]; CTPS2 (BioGRID) [PMID 35831314]; CYFIP1 (IntAct/BioGRID/HPRD) [PMID 11438699, 14676191, 35831314]; DISC1 (IntAct) [PMID 31413325]; DNMBP (BioGRID/HPRD) [PMID 14506234]; DOCK7 (HPRD) [PMID 14676191]; DTNBP1 (IntAct/BioGRID) [PMID 26186194, 28514442, 33961781]; EGFR (IntAct/BioGRID) [PMID 35384245]; ENAH (HPRD) [PMID 16055720]; EPHA1 (IntAct/BioGRID) [PMID 35384245]; EPHA4 (IntAct/BioGRID) [PMID 35384245]; EPHA7 (IntAct/BioGRID) [PMID 35384245]; EPHB2 (IntAct/BioGRID) [PMID 35384245]; EPS8L1 (BioGRID) [PMID 33961781]; ESR1 (IntAct/BioGRID) [PMID 31527615]; ESR2 (BioGRID) [PMID 29509190].
CYFIP2 interacts with EZR (IntAct/BioGRID) [PMID 29568061]; FAM167A (BioGRID) [PMID 33961781]; FBXO43 (BioGRID) [PMID 34645483]; FGFR1 (IntAct/BioGRID) [PMID 35384245]; FGFR1OP2 (BioGRID) [PMID 33961781]; FGFR4 (IntAct/BioGRID) [PMID 35384245]; FMR1 (IntAct/BioGRID/HPRD) [PMID 11438699, 12837692]; FXR1 (IntAct/BioGRID/HPRD) [PMID 11438699]; FXR2 (IntAct/HPRD) [PMID 11438699]; GAS7 (IntAct/BioGRID) [PMID 16055720]; GPR182 (BioGRID) [PMID 33961781]; GRB2 (BioGRID) [PMID 21706016]; HLA-B (BioGRID) [PMID 33961781]; HOMER3 (IntAct/BioGRID) [PMID 28514442, 33961781]; HS2ST1 (BioGRID) [PMID 33961781]; HSPA8 (IntAct/BioGRID) [PMID 27684187, 29568061]; HSPB9 (IntAct/BioGRID) [PMID 26186194, 28514442, 33961781]; IDS (BioGRID) [PMID 15294869]; IKBIP (IntAct/BioGRID) [PMID 28514442]; ILVBL (BioGRID) [PMID 33961781]; KCTD20 (HPRD) [PMID 14676191]; LAMP1 (IntAct/BioGRID) [PMID 29568061]; LARP7 (BioGRID) [PMID 35831314]; LHX4 (IntAct/BioGRID) [PMID 26186194, 28514442]; LRRK2 (IntAct) [PMID 24725412].
CYFIP2 interacts with LYN (BioGRID) [PMID 36736316]; MAP2K7 (IntAct/BioGRID) [PMID 32707033]; MAP3K13 (IntAct/BioGRID) [PMID 32707033]; MAPT (IntAct) [PMID 35063084]; MARK4 (BioGRID) [PMID 14676191]; MCM3 (BioGRID) [PMID 35831314]; MFSD4A (BioGRID) [PMID 33961781]; MGARP (BioGRID) [PMID 33961781]; MIB1 (BioGRID) [PMID 31462741]; MKRN2 (BioGRID) [PMID 32460013]; MTCL1 (HPRD) [PMID 14676191]; MTDH (BioGRID) [PMID 22199357]; MYBBP1A (HPRD) [PMID 14676191]; MYCN (BioGRID) [PMID 35013218]; MYO16 (BioGRID) [PMID 21946561]; NAPSA (HPRD) [PMID 15048123]; NCK1 (BioGRID/HPRD) [PMID 8605018, 33961781]; NCK2 (IntAct/BioGRID) [PMID 26186194, 28514442, 33961781]; NCKAP1 (IntAct/BioGRID/HPRD) [PMID 12181570, 15048123, 16055720, 26344197, 33961781, 35271311 and 1 more]; NCKAP1L (BioGRID) [PMID 26344197]; NHSL2 (IntAct/BioGRID) [PMID 28514442, 33961781]; NHSL3 (BioGRID) [PMID 33961781]; NTRK1 (BioGRID) [PMID 25921289]; NTRK3 (IntAct/BioGRID) [PMID 35384245]; NYAP1 (BioGRID) [PMID 21946561].
CYFIP2 interacts with NYAP2 (BioGRID) [PMID 21946561]; OXTR (IntAct/BioGRID) [PMID 28298427]; P2RY8 (BioGRID) [PMID 33961781]; PACSIN1 (BioGRID) [PMID 19041431]; PACSIN2 (BioGRID) [PMID 19041431]; PACSIN3 (BioGRID) [PMID 19041431]; PALS1 (IntAct) [PMID 28514442]; PDHA1 (BioGRID) [PMID 35831314]; PLEKHA4 (BioGRID) [PMID 31091453]; PLG (BioGRID) [PMID 21988832]; PNMA1 (HPRD) [PMID 14676191]; PNMA2 (HPRD) [PMID 14676191]; PPP2CB (HPRD) [PMID 14676191]; PPP2R1A (HPRD) [PMID 14676191]; PRKCI (HPRD) [PMID 14676191]; PRPF40A (BioGRID) [PMID 16055720]; PRSS21 (HPRD) [PMID 16055720]; PSMA3 (BioGRID) [PMID 35831314]; PSMD2 (BioGRID) [PMID 35831314]; PTPRE (IntAct/BioGRID) [PMID 27880917]; PURA (BioGRID) [PMID 35831314]; RAC1 (BioGRID/HPRD) [PMID 12181570, 31871319]; RAC2 (BioGRID) [PMID 31871319]; RAC3 (BioGRID) [PMID 31871319]; RAMP3 (HPRD) [PMID 14676191].
CYFIP2 interacts with RHOA (BioGRID) [PMID 31871319]; RHOG (BioGRID) [PMID 31871319]; RIGI (BioGRID) [PMID 32513696]; RIN3 (IntAct/BioGRID) [PMID 32552912]; RNF4 (BioGRID) [PMID 29180619]; RNF41 (HPRD) [PMID 14676191]; ROR2 (IntAct/BioGRID) [PMID 35384245]; RPN2 (BioGRID) [PMID 36168628]; SFN (BioGRID) [PMID 35831314]; SMAD4 (IntAct/BioGRID) [PMID 21988832]; SMARCA4 (HPRD) [PMID 14676191]; SMDT1 (BioGRID) [PMID 31536960]; SNRNP70 (BioGRID) [PMID 29802200]; SPG11 (BioGRID) [PMID 33961781]; SPTAN1 (BioGRID) [PMID 35831314]; SPTBN1 (BioGRID) [PMID 35831314]; SRC (BioGRID) [PMID 36736316]; STAU1 (BioGRID) [PMID 23125841, 36232890]; TCERG1 (BioGRID) [PMID 16055720]; TCF4 (IntAct/BioGRID) [PMID 25609649]; TEC (BioGRID) [PMID 36736316]; TGOLN2 (IntAct/BioGRID) [PMID 29568061]; TIMM50 (IntAct/BioGRID) [PMID 28514442]; TRIM67 (BioGRID) [PMID 36215168]; TSPAN8 (BioGRID) [PMID 33961781].
CYFIP2 interacts with TYROBP (BioGRID) [PMID 33961781]; UBXN11 (BioGRID) [PMID 26186194]; USP7 (HPRD) [PMID 14676191]; USP9X (HPRD) [PMID 14676191]; VASP (BioGRID/HPRD) [PMID 16055720, 26186194]; VCP (BioGRID) [PMID 31536960]; VIPR1 (BioGRID) [PMID 33961781]; VIPR2 (BioGRID) [PMID 33961781]; VIRMA (BioGRID) [PMID 29507755]; WAS (HPRD) [PMID 16055720]; WASF1 (BioGRID/HPRD) [PMID 12181570, 26344197, 35271311]; WASF2 (IntAct/BioGRID/HPRD) [PMID 15048123, 16055720, 26344197, 35271311]; WASF3 (IntAct/BioGRID) [PMID 26344197, 28514442, 33961781]; WASL (HPRD) [PMID 16055720]; WIPF1 (HPRD) [PMID 16055720]; WIPF2 (HPRD) [PMID 16055720]; WWOX (BioGRID) [PMID 24550385]; YES1 (BioGRID) [PMID 36736316]; YWHAB (IntAct/BioGRID) [PMID 24255178, 35831314]; YWHAG (HPRD) [PMID 15324660]; YWHAH (IntAct/BioGRID/HPRD) [PMID 14676191, 28514442, 35831314]; YWHAZ (IntAct/BioGRID/HPRD) [PMID 14676191, 35831314]; ZC3H12A (BioGRID) [PMID 21988832]; ZNF511 (IntAct/BioGRID) [PMID 26186194, 28514442, 33961781]; ZRANB1 (BioGRID) [PMID 35944360].